Gene-disease associations from all sources, text mining included, DisGeNET
Organism: Homo sapiens
Each line gives the genes, then the name.

PLS3 -> Juvenile Primary Osteoporosis
PDHA1, PDHB -> Juvenile Pyruvate Dehydrogenase Complex Deficiency Disease
HEXB, OGA -> Juvenile Sandhoff Disease
BRAF, NF1, MAPK1, TRBV20OR9-2 -> Juvenile Xanthogranuloma
AR, TP63, IS1, VDR -> Juvenile and adolescent idiopathic scoliosis
HLA-DPB1, HLA-DRB1, TNF -> Juvenile ankylosing spondylitis
BMPR1A, GREM1 -> Juvenile colonic polyposis
HLA-DPB1 -> Juvenile dermatitis herpetiformis
IL1A, IL1B, IL6, PINK1 -> Juvenile disease
LEMD3 -> Juvenile elastoma
KRT15, KRT19 -> Juvenile fibroadenoma of breast
SMAD4, MSH3 -> Juvenile gastrointestinal polyposis
IRAK1, MARCO, CLEC10A, MIR146A -> Juvenile idiopathic arthritis, enthesitis related arthritis
CNGB3, ABCA4, ELOVL4, RS1, HMU -> Juvenile macular degeneration
TSHR -> Juvenile myxedema
CTNS, FARP2 -> Juvenile nephropathic cystinosis (disorder)
RASAL1, CD34, MCM2, MCM7, MDM2 -> Juvenile ossifying fibroma
COL9A2, GABRA1, HMGA2, ECA1 -> Juvenile osteochondrosis of tibial tubercle
WNT1, COPB2, DKK1, WNT3A -> Juvenile osteoporosis
NT5C1A -> Juvenile overlap myositis
TRIM21, NT5C1A -> Juvenile polymyositis
NF2 -> Juvenile posterior subcapsular lenticular opacities
PLF -> Juvenile systemic scleroderma
BEST1, IMPG1, PRPH2, IMPG2 -> Juvenile-Onset Vitelliform Macular Dystrophy
ACTB -> Juvenile-onset dystonia
AGT -> Juxtaglomerular cell hyperplasia
KDM6A -> KABUKI SYNDROME 2
GSTP1 -> KALA-AZAR, SUSCEPTIBILITY TO, 2
ITPKC -> KAWASAKI DISEASE, SUSCEPTIBILITY TO
ANKRD11, KAT6B, KDM1A -> KBG syndrome
ASAH1, COL6A1, DDR2 -> KELOID FORMATION
TBCE, FAM111A -> KENNY-CAFFEY SYNDROME, TYPE 1
KCNJ6 -> KEPPEN-LUBINSKY SYNDROME
TUBA3D, MZT2A -> KERATOCONUS 9
CXCL2, IL17A, ADAM23, IL23A -> KERATODERMA, PALMOPLANTAR, PUNCTATE TYPE II
MBTPS2, NR0B1, DMD, SAT1 -> KERATOSIS FOLLICULARIS SPINULOSA DECALVANS, AUTOSOMAL DOMINANT (disorder)
DSP -> KERATOSIS PALMOPLANTARIS STRIATA II
KMT2C -> KLEEFSTRA SYNDROME 2
KLHL9 -> KLHL9-related early-onset distal myopathy
GDF3 -> KLIPPEL-FEIL SYNDROME 3, AUTOSOMAL DOMINANT
